Leukemia_Walker06_47genes
Homo sapiens, GeneSigDB

Table 3. Genes differentially expressed between normal  MGUS  and myeloma samples that are in regions of LOH present in 10% of samples as identi?ed in Table S1 MM indicates multiple myeloma; —  gene not found in this comparison.

Tissue: Leukemia
Study organism: Human
Platform: affy_U133Plus2
Source paper: PMID 16705090, Table31

Genes (47):
- GFRA2 (GDNF family receptor alpha 2)
- ACTN1 (actinin alpha 1)
- GTF3A (general transcription factor IIIA)
- CKAP4 (cytoskeleton associated protein 4)
- N4BP2L1 (NEDD4 binding protein 2 like 1)
- SAP18 (Sin3A associated protein 18)
- STK24 (serine/threonine kinase 24)
- MAF (MAF bZIP transcription factor)
- MRPS31 (mitochondrial ribosomal protein S31)
- HMGCS2 (3-hydroxy-3-methylglutaryl-CoA synthase 2)
- SENP3 (SUMO specific peptidase 3)
- MAP1LC3B (microtubule associated protein 1 light chain 3 beta)
- DSTN (destrin, actin depolymerizing factor)
- HERPUD1 (homocysteine inducible ER protein with ubiquitin like domain 1)
- RPL13 (ribosomal protein L13)
- ATP11A (ATPase phospholipid transporting 11A)
- GABARAPL1 (GABA type A receptor associated protein like 1)
- KCND3 (potassium voltage-gated channel subfamily D member 3)
- WTAP (WT1 associated protein)
- TPT1 (tumor protein, translationally-controlled 1)
- PRNP (prion protein (Kanno blood group))
- SOX12 (SRY-box transcription factor 12)
- ESR1 (estrogen receptor 1)
- MYB (MYB proto-oncogene, transcription factor)
- ASAH1 (N-acylsphingosine amidohydrolase 1)
- DOK2 (docking protein 2)
- CNGB1 (cyclic nucleotide gated channel subunit beta 1)
- CCDC117 (coiled-coil domain containing 117)
- PTP4A1 (protein tyrosine phosphatase 4A1)
- ACADM (acyl-CoA dehydrogenase medium chain)
- SARAF (store-operated calcium entry associated regulatory factor)
- BMP2 (bone morphogenetic protein 2)
- TM9SF2 (transmembrane 9 superfamily member 2)
- WDR1 (WD repeat domain 1)
- TTLL12 (tubulin tyrosine ligase like 12)
- ZFP36L1 (ZFP36 like 1 zinc finger CCCH-type)
- GABARAP (GABA type A receptor-associated protein)
- GABARAPL2 (GABA type A receptor associated protein like 2)
- HMGB1 (high mobility group box 1)
- H2BC12 (H2B clustered histone 12)
- STK17B (serine/threonine kinase 17b)
- H4C15 (H4 clustered histone 15)
- TPST2 (tyrosylprotein sulfotransferase 2)
- SELENOP (selenoprotein P)
- LAMP1 (lysosome associated membrane protein 1)
- TOM1 (target of myb1 membrane trafficking protein)
- ZIC2 (Zic family zinc finger 2)
